Organism: Mus musculus
Source: Gene Ontology annotations
Aspect: biological process
Evidence codes: IBA biological aspect of ancestor; IEA electronic annotation

Genes annotated directly (1):
- Aprt: involved in, IEA; IBA

GO term: adenine salvage
Any process that generates adenine, 6-aminopurine, from derivatives of it without de novo synthesis.
Identifier: GO:0006168
Synonyms: adenine salvage pathway
Parent terms: is a purine nucleobase salvage; is a adenine biosynthetic process
